Nfia
Mus musculus, miEAA, TransmiR Transcription factors precursor

microRNAs (2):
mmu-mir-6236 mmu-mir-101c
